Transcription factor: AP3 (K-box region and MADS-box transcription factor family protein)
Organism: Arabidopsis thaliana
Source: UniBind robust binding sites
Method: ChIP-seq peaks with a well-placed motif match, within 1000 bases of a transcription start site

Genes with a site, most supported first (770):
AT1G01130 SPPL4 SPL8 AT1G02070 HFR1 AT1G02350 ATDUF1 DBE1 2A6 AHP5 FLA9 RPS15 CRY2 U5.6 AT1G04267 AT1G04273 AT1G04470 AT1G04480 TPR4 AT1G04540 AT1G04945 MAPKKK18 AT1G05270 AT1G04407 AT1G05710
AT1G04453 ARA-2 TPS7 AT1G07650 AT1G04623 AT1G07728 AT1G08210 AT1G04697 AT1G09390 AT1G09520 PHYA iPGAM1 SK41 XBCP3 ERG28 NAT8 AT1G10740 AT1G10745 AT1G13380 AT1G13410 PGL1 AT1G13760 RUS3 AT1G05103 AT1G05107
AT1G14600 KNATM AT1G15120 AT1G15670 TLP8 AT1G16080 AT1G17090 HBP1 AT1G17744 AT1G05357 HDG12 AT1G18415 AT1G18430 AT1G18440 RBL12 AT1G18720 PnsB4 AT1G19330 AT1G19490 CNGC8 APS2 AT1G19930 AT1G20370 AT1G20430 CAT3
AT1G20870 AT1G20875 AT1G21090 AT1G21738 AT1G21740 LYM1 AT1G22460 AT1G22810 AT1G22830 AT1G05787 AT1G23110 AT1G23120 AT1G05807 AT1G05813 AT1G24530 ZFP7 THO2 ASB1 AT1G05947 AT1G05953 TEM1 AT1G26790 AT1G26795 AT1G27350 AT1G27470
AT1G27480 ATCSA-1 BBX13 AT1G28060 AT1G29980 AT1G30320 ERD4 AT1G31310 AT1G31760 KAN2 AT1G32650 AT1G33102 AT1G33250 AT1G33415 AT1G33420 AT1G36950 AT1G42480 AT1G07233 RAB18 RBP47C AT1G47497 RBP47C' PEX11A AT1G07477 MIR161
RACK1B_AT PEX3 AT1G49230 AT1G49520 RBP47A AT1G07583 AT1G50450 Y14 AT1G51520 4CL1 TRZ3 AT1G52170 AT1G53030 AT1G53035 SPA4 AT1G53220 AT1G53380 UBP1A FRUCT5 EMB1303 AT1G56555 A/N-InvA SVB GolS2 NIK3
AT1G08517 ACO2 AT1G63820 AT1G63830 NAC027 AT1G64600 BDG1 CYP89A7 SAG24 ABA4 LOX6 KCR1 ANN5 IAR1 AT1G08997 AT1G68580 AT1G68862 SOFL2 AP1 CLE45 AT1G70480 CLE17 AT1G71691 AT1G09273 AT1G72500
AT1G73120 AT1G73130 AT1G73390 MIR159a SARD1 AT1G74510 PTAC2 AT1G74860 AT1G74910 AT1G75060 AT1G75070 AT1G75530 AT1G75730 AT1G75810 AT1G76110 CUC3 AT1G77932 PGM UNE2 AT1G78172 TBL42 AT1G78865 UBC35 AT1G78995 AT1G79170
AT1G79190 RHA2B AT2G02525 HB21 AT2G03280 AT2G03290 AT2G04885 PSBX AT2G07798 AT2G05695 AT2G15880 AT2G16870 IDH2 AT2G17140 COAD TPS11 AT2G19210 AT2G19290 AT2G19460 TET2 LCV1 RPT2b AT2G20930 AT2G20940 AT2G20950
GRP2B AT2G21120 AT2G21130 AT2G22360 AT2G22530 SVP AT2G22955 AT2G22960 GH3.3 WRKY15 RR12 AT2G25460 TAS1A AT2G27402 SCPL51 RAP2.7 AT2G29500 AT2G29510 AT2G08355 AT2G30000 TBL45 ZIP6 AT2G30480 RPT2 AT2G32000
KAO2 AT2G08525 ARASP AT2G33585 CRL1 AT2G34050 AT2G34060 AT2G08650 AT2G34110 AT2G35612 AT2G35637 CSLA07 AT2G08760 AT2G08765 AT2G35744 AT2G35747 SAMTL BLH1 AT2G35945 ABS2 ABI5 TRFL8 RIP2 AT2G37100 AT2G08870
AT2G37470 AT2G37480 AT2G09010 MIR160a P5CS1 AT2G40520 KT2 ATG18C AT2G41170 AT2G41190 ORS1 AT2G41231 AT2G41390 WIH2 ERD15 ACA4 AT2G41820 OXS2 AT2G42730 RPL16A SHP2 PIF4 AT2G43795 RAB6A MTACP-1
AT2G09535 AT2G44660 AT2G44940 AT2G45120 AT2G45135 HAM1 AGL6 AT2G45685 DTA2 AT2G45850 AT2G46000 BRM AT2G09715 CPC AT2G46455 AT2G46460 KCS13 AT2G46995 NF-YB5 AT3G01005 AT3G01360 CFM2 SRG3 KUP3 AT3G01075
AT3G02120 AT3G01095 TMAC2 SEP2 AT3G03270 AT3G03272 AT3G04000 SEC LTL1 LSH2 WNK1 AT3G04960 AT3G05620 AT3G05625 AT3G06070 MUTE AT3G06435 AT3G06436 A/N-InvC AT3G06570 ERMO2 AT3G07110 AT3G07140 COL9 S6K2
AT3G10015 ASD1 MIR158a AT3G10750 ATE2 AT3G11250 AT3G11420 AT3G11580 AT3G11850 FLR1 AT3G13180 AT3G13190 AT3G13898 AT3G14220 AT3G14380 AT3G14870 DJ1A AT3G03035 AT3G03045 AT3G03155 AT3G15610 MBD11 PIFI FAD5 PAB6
AAE7 AT3G17120 ECT6 AT3G03475 MTO3 AT3G17400 AT3G03705 RBP47B KRP6 ATCAD4 AT3G19500 AT3G19508 AT3G19540 AT3G19680 AT3G20340 AT3G21330 AT3G22104 AT3G04325 IAA2 AT3G04565 AT3G04575 AT3G23750 AT3G23880 TOPII AFH1
AT3G25715 AT3G25727 AT3G05045 ARO4 CCB1 SGF29a AT3G27470 AT3G27500 AT3G28690 MYB110 AT3G05715 CHR38 AT3G06955 ftsh7 TCP14 AT3G47800 EDS1 BT2 AT3G49820 AT3G49950 MIR8167c MIR171a FER AT3G51670 CPK13
AT3G51950 AT3G51980 AT3G51990 AT3G08275 UBQ1 MDAR1 AP3 EPC1 AT3G56370 AT3G57030 AGL16 AGL18 AT3G57450 AT3G58770 AT3G60245 SHOT1 AT3G60580 AT3G60690 TTN1 AT3G60750 AT3G61260 AT3G61270 DL1B AT3G61770 MIR166b
AT3G61898 AT3G61950 MYB11 AT3G62615 AT3G63340 AT-HSFA7B EDA8 AT4G03555 AT4G03575 CCT AT4G00530 AT4G01170 UMAMIT30 AT4G01460 AT4G03875 CRK AT4G02555 AT4G04205 UNE12 AT4G04215 AT4G02650 UBQ14 AT4G04335 AT4G03030 AOP3
XTH9 SRF3 AT4G04625 AT4G04630 AT4G06599 AT4G05365 AT4G05375 AT4G05385 EXO AT4G09160 FBH2 AT4G09965 AT4G09970 AT4G10080 AT4G10390 AT4G05985 AT4G12370 SHM4 HOG1 AT4G14620 AT4G14720 AT4G14740 AT4G15450 SVR7 AT4G16490
AT4G16545 AT4G16748 AT4G17720 SYP23 PYR1 IP5PII AT4G18920 AT4G20250 PCAP1 AT4G21870 AT4G21880 PRXR1 AT4G22860 AGL19 ESP AT4G23910 NLP7 TRE1 AT4G07260 AT4G24370 AT4G24380 AT4G25280 AT4G07385 CBF2 AT4G07625
AT4G07635 AT4G26365 AT4G27220 HTA2 TAP38 AT4G27840 AT4G27845 AT4G27900 RIC7 AT4G28570 TRM20 PAP2 AT4G29090 DER1 AT4G29680 AT4G08205 AT4G29700 VEL1 DGK7 SIP3 AT4G31020 AT4G31030 AT4G31340 AT4G31351 AT4G31360
AT4G08585 AT4G08595 AT4G31960 AT4G32290 ATH1 AT4G33625 EX1 AT4G33770 AT4G08915 AVA-P1 AT4G09125 LOG5 BSK1 AT4G35750 STY17 ALDH3F1 HAM4 AT4G09415 AT4G09445 MEE69 MYB73 AT4G37810 AT4G38710 BZS1 CCR1
CYP79B2 AT4G40030 AT5G00750 AT5G00755 AT5G00785 AT5G01710 AT5G01910 STN8 AT5G00875 AT5G02760 AT5G03285 AT5G03380 AT5G03390 AT5G03560 IREG2 FBA4 HSFA3 AT5G03944 VTE5 AT5G04710 ADR1-L2 SUVH1 AT5G05480 SYN1 AT5G06130
AT5G01155 AT5G01165 AT5G01195 ATO AT5G01245 AT5G01375 AT5G07230 IQD24 EMS1 AT5G01385 AT5G07380 AT5G07620 MYB29 AT5G01585 MIR166d AT5G08770 AT5G08780 AT5G09445 AT5G10740 AT5G10745 AT5G10970 AT5G11140 APT5 AT5G11700 AT5G11710
AGP15 AT5G11900 AT5G12890 AT5G13100 AT5G13225 CRN SFC AT5G13310 ABCG6 AGL15 FDH AT5G15340 AT5G16010 AT5G16235 AT5G16240 KAN AT5G17510 CBR TRP1 AT5G19440 AT5G20370 SUS1 AT5G21940 AT5G21950 AT5G21280
AT5G22430 RER1 AT5G23480 AT5G24060 AT5G24890 ZFP3 AT5G25580 AT5G04125 GATA12 AT5G26790 DPD1 GID1C RECQSIM AT5G04595 AT5G04605 LSH1 AT5G28491 AT5G38610 MIR169c AT5G06065 AT5G40460 PHB3 AT5G41380 AT5G06235 AT5G41850
AT5G41860 PnsB5 BRG1 MIR168b AT5G46710 AT5G47180 PME5 RAD52-2 AT5G48500 AT5G07325 AT5G49060 AT5G49120 AT5G49350 AT5G51110 PABN1 RGF5 PLE AT5G51610 AT5G07855 BAG1 SCL8 AT5G53220 AT5G53270 PDV1 AT5G53570
PDC2 AT5G54970 AT5G55180 WRKY2 AT5G08495 AT5G08515 AT5G08525 AT5G56530 AT5G08705 AT5G57570 AT5G57720 FOLK AT5G58610 PSY1 AT5G58660 AT5G58900 AT5G59740 RIBA3 RIP5 AT5G60215 AT5G60430 AT5G08960 AT5G60630 AT5G60710 OBP4
AGL8 AT5G61090 LFY AGL42 AT5G09050 TUB2 AT5G62970 MIR166g UVR8 CESA6 AT5G64910 AT5G65000 AT5G65005 AGL31 ACX2 AT5G65120 AT5G09365 AT5G09375 bHLH093 AT5G65910 AT5G66720 AT5G09705 AT5G09735 sks17 AT5G67020
HEC1 AT5G09825 AT5G09835 CGLD27 AT5G67411 NPY3 ATMG00260 ATMG00280 ATMG00390 AT2G07713 ATMG00550 rpl2 ATMG00780 ATMG00790 ATMG00800 ATMG00810 ABCI5 ATMG00910 ATMG01120 ATMG01130
